# succinate-CoA ligase complex (GDP-forming)

Organism: Bos taurus
Source: Gene Ontology annotations
Aspect: cellular component
Evidence codes: IEA electronic annotation

A heterodimeric enzyme complex, usually composed of an alpha and beta chain. Functions in the TCA cycle, hydrolyzing succinyl-CoA into succinate and CoA, thereby forming GTP.

Genes annotated directly (1):
- SUCLG2 (succinate-CoA ligase GDP-forming subunit beta): part of, IEA

Identifier: GO:0045244
Synonyms: succinyl-CoA synthetase, GDP-forming
Parent terms: is a succinate-CoA ligase complex
